Organism: Homo sapiens
Source: miEAA, miRTarBase mature

microRNAs (1):
hsa-miR-335-5p

microRNA set: FAM149A
